Set: GOBP_T_CELL_EXTRAVASATION
Species: Homo sapiens
Database: MSigDB 2026.2.Hs, GO biological process
Description: T cell extravasation
Exact source: GO:0072683

Members (9):
XG, CCR2, CD99, IL27RA, CCL2, FADD, F11R, RIPK3, ITGAL
